# PMC11048329__F3

Organism: Homo sapiens
Source: Harmonizome dataset PFOCR Pathway Figure Associations 2024
Set type: pathway
Association: protein-pathway associations extracted from figures in published literature
Measurement: association by literature curation

Schematic presentation of current evidence on Cx32 association with signaling pathways regulating proliferative and cell death processes (Pathway Figure Optical Character Recognition, )

Genes (9):
- CCND1 (cyclin D1)
- EGFR (epidermal growth factor receptor)
- HDAC1 (histone deacetylase 1)
- MLKL (mixed lineage kinase domain like pseudokinase)
- MTOR (mechanistic target of rapamycin kinase)
- RIPK1 (receptor interacting serine/threonine kinase 1)
- RIPK3 (receptor interacting serine/threonine kinase 3)
- SRC (SRC proto-oncogene, non-receptor tyrosine kinase)
- TNF (tumor necrosis factor)

Study: PMC11048329
Link: https://pfocr.wikipathways.org/figures/PMC11048329__F3.html
